Organism: Homo sapiens
Source: miEAA, NPInter precursor

microRNAs (16):
hsa-mir-1303 hsa-mir-325 hsa-mir-107 hsa-mir-5094 hsa-mir-1301 hsa-mir-4498 hsa-mir-4254 hsa-mir-3125 hsa-mir-6124 hsa-mir-3154 hsa-mir-1260a hsa-mir-3192 hsa-mir-320a hsa-mir-1260b hsa-mir-924 hsa-mir-3176

microRNA set: BCYRN1
